Organism: Homo sapiens
Source: DisGeNET, all sources
Class: Disease or Syndrome

Score 0.3 or more (3):
EFEMP1, CFH, CFI

Score below 0.1, mostly text-mined (6):
FSHR MSH2 RPE TIMP3 MFRP C1QTNF5

Disease: DOYNE HONEYCOMB RETINAL DYSTROPHY
UMLS: C1832174
